Organism: Homo sapiens
Source: miEAA, miRPathDB GO Molecular function mature

microRNAs (4):
hsa-miR-29b-3p, hsa-miR-34a-5p, hsa-miR-34c-5p, hsa-miR-9-5p

microRNA set: vascular endothelial growth factor binding
